MHC class I peptide loading complex
Homo sapiens, Enrichr library Jensen COMPARTMENTS

Set type: proteins located in a subcellular compartment
Resource: http://compartments.jensenlab.org/

Genes (68):
- DCTN1 (dynactin subunit 1)
- TAAR1 (trace amine associated receptor 1)
- SFN (stratifin)
- HLA-G (major histocompatibility complex, class I, G)
- EPHB2 (EPH receptor B2)
- CNTN2 (contactin 2)
- TPP2 (tripeptidyl peptidase 2)
- BGLAP (bone gamma-carboxyglutamate protein)
- IFNG (interferon gamma)
- IL12A (interleukin 12A)
- ASPRV1 (aspartic peptidase retroviral like 1)
- DYNLT1 (dynein light chain Tctex-type 1)
- TAPBPL (TAP binding protein like)
- PDIA3 (protein disulfide isomerase family A member 3)
- PCDH8 (protocadherin 8)
- CSF2 (colony stimulating factor 2)
- ZNF654 (zinc finger protein 654)
- IRF1 (interferon regulatory factor 1)
- C1R (complement C1r)
- RPGRIP1L (RPGRIP1 like)
- GET3 (guided entry of tail-anchored proteins factor 3, ATPase)
- SEC13 (SEC13 homolog, nuclear pore and COPII component)
- FOXP3 (forkhead box P3)
- HYOU1 (hypoxia up-regulated 1)
- GET1 (guided entry of tail-anchored proteins factor 1)
- IRF2 (interferon regulatory factor 2)
- PKNOX1 (PBX/knotted 1 homeobox 1)
- KCNT1 (potassium sodium-activated channel subfamily T member 1)
- SSR2 (signal sequence receptor subunit 2)
- ALOX5AP (arachidonate 5-lipoxygenase activating protein)
- APOO (apolipoprotein O)
- TAPBP (TAP binding protein)
- HEPH (hephaestin)
- ADGRL4 (adhesion G protein-coupled receptor L4)
- FCGRT (Fc gamma receptor and transporter)
- PURB (purine rich element binding protein B)
- CANX (calnexin)
- PSMB8 (proteasome 20S subunit beta 8)
- LILRB1 (leukocyte immunoglobulin like receptor B1)
- BPI (bactericidal permeability increasing protein)
- SULT1E1 (sulfotransferase family 1E member 1)
- HLA-E (major histocompatibility complex, class I, E)
- DNAJC22 (DnaJ heat shock protein family (Hsp40) member C22)
- SEC23B (SEC23 homolog B, COPII component)
- KLRC1 (killer cell lectin like receptor C1)
- PBX2 (PBX homeobox 2)
- CKAP2 (cytoskeleton associated protein 2)
- IFNA1 (interferon alpha 1)
- NXT1 (nuclear transport factor 2 like export factor 1)
- CD4 (CD4 molecule)
- B2M (beta-2-microglobulin)
- CALR (calreticulin)
- NPAS4 (neuronal PAS domain protein 4)
- CYP27A1 (cytochrome P450 family 27 subfamily A member 1)
- KLRD1 (killer cell lectin like receptor D1)
- HLA-B (major histocompatibility complex, class I, B)
- TAP1 (transporter 1, ATP binding cassette subfamily B member)
- NBAS (NBAS subunit of NRZ tethering complex)
- KLRC2 (killer cell lectin like receptor C2)
- PSMB9 (proteasome 20S subunit beta 9)
- NT5C (5', 3'-nucleotidase, cytosolic)
- HLA-A (major histocompatibility complex, class I, A)
- IL10 (interleukin 10)
- ABCB9 (ATP binding cassette subfamily B member 9)
- CD8A (CD8 subunit alpha)
- SPAG17 (sperm associated antigen 17)
- HLA-C (major histocompatibility complex, class I, C)
- NR0B1 (nuclear receptor subfamily 0 group B member 1)
